decreased macrophage apoptosis
Mus musculus (genes given as human orthologs), Harmonizome dataset MPO Gene-Phenotype Associations

reduced incidence of cell death in macrophages (Mammalian Phenotype Ontology, MP_0011081)

Link: http://www.informatics.jax.org/searches/Phat.cgi?id=MP:0011081
Set type: phenotype
Association: gene-phenotype associations from phenotyping studies of knockout mice
Measurement: association by various assays depending on phenotype

Genes (8):
- CAMK2G (calcium/calmodulin dependent protein kinase II gamma)
- CASP4 (caspase 4)
- DDIT3 (DNA damage inducible transcript 3)
- ERO1A (endoplasmic reticulum oxidoreductase 1 alpha)
- FAS (Fas cell surface death receptor)
- MEFV (MEFV innate immunity regulator, pyrin)
- PRKCE (protein kinase C epsilon)
- TICAM1 (TIR domain containing adaptor molecule 1)
